Organism: Homo sapiens
Source: miEAA, NPInter mature

microRNAs (45):
- hsa-miR-1197
- hsa-miR-1224-3p
- hsa-miR-1271-3p
- hsa-miR-129-5p
- hsa-miR-155-3p
- hsa-miR-15b-5p
- hsa-miR-182-3p
- hsa-miR-186-3p
- hsa-miR-190a-5p
- hsa-miR-190b-5p
- hsa-miR-196b-3p
- hsa-miR-19b-1-5p
- hsa-miR-204-3p
- hsa-miR-211-3p
- hsa-miR-218-1-3p
- hsa-miR-28-3p
- hsa-miR-300
- hsa-miR-3167
- hsa-miR-340-5p
- hsa-miR-3529-5p
- hsa-miR-3681-3p
- hsa-miR-369-3p
- hsa-miR-374a-3p
- hsa-miR-374b-3p
- hsa-miR-374c-5p
- hsa-miR-375-3p
- hsa-miR-377-3p
- hsa-miR-379-3p
- hsa-miR-381-3p
- hsa-miR-382-5p
- hsa-miR-410-3p
- hsa-miR-424-5p
- hsa-miR-4458
- hsa-miR-4500
- hsa-miR-452-3p
- hsa-miR-455-3p
- hsa-miR-493-5p
- hsa-miR-495-3p
- hsa-miR-520f-3p
- hsa-miR-5688
- hsa-miR-582-3p
- hsa-miR-655-3p
- hsa-miR-758-3p
- hsa-miR-877-3p
- hsa-miR-96-5p

microRNA set: NONHSAG036637
